Curated Gene Ontology annotations of one organism
Evidence codes: IDA direct assay; IMP mutant phenotype

hormone transport (biological process, GO:0009914)
- PDR1 (Pleiotropic drug resistance protein 1): involved in, IMP PMID:22398443

regulation of secondary shoot formation (biological process, GO:2000032)
- PDR1: involved in, IMP PMID:22398443

plasma membrane (cellular component, GO:0005886)
- PDR1: located in, IDA PMID:22398443; located in, IDA PMID:27040840; located in, IDA PMID:25683808

Organism: Petunia axillaris
